SPAG9 (Homo sapiens): relations recorded in curated interaction databases

SPAG9 interacts with A1BG (BIND) [PMID 16141075]; ABHD17A (BioGRID) [PMID 33961781]; ABL1 (BioGRID) [PMID 19470755]; ABRAXAS2 (BioGRID) [PMID 22863883]; ACACA (BioGRID) [PMID 35831314]; ACBD3 (BioGRID) [PMID 35831314]; ACOT12 (IntAct/BioGRID) [PMID 28514442]; ACTR1A (BioGRID) [PMID 35831314]; ADRM1 (BioGRID) [PMID 35831314]; ANK3 (IntAct/BioGRID) [PMID 27173435]; ANLN (BioGRID) [PMID 31586073]; APEX1 (BioGRID) [PMID 28986522]; ARF1 (IntAct) [PMID 19644450]; ARF6 (IntAct/BioGRID) [PMID 19644450, 22522702, 34079125, 35844135]; ARFGAP1 (IntAct/BioGRID) [PMID 28514442, 33961781]; ARFGEF1 (BioGRID) [PMID 35831314]; ARL10 (BioGRID) [PMID 35844135]; ARL16 (BioGRID) [PMID 35844135]; ARL5B (BioGRID) [PMID 33961781]; ASAH1 (BioGRID) [PMID 35831314]; ATG2A (IntAct) [PMID 31412244]; ATG2B (IntAct/BioGRID) [PMID 27173435]; ATG4C (BioGRID) [PMID 33961781]; BAP1 (BioGRID) [PMID 35446349]; BCR (IntAct/BioGRID) [PMID 27173435].
SPAG9 interacts with BIRC7 (IntAct/BioGRID) [PMID 28514442]; BMERB1 (IntAct/BioGRID) [PMID 28514442, 33961781]; BRCA1 (BioGRID) [PMID 26831064]; BRCC3 (BioGRID) [PMID 22863883]; BTNL9 (BioGRID) [PMID 33961781]; BZW1 (BioGRID) [PMID 35831314]; C1orf210 (BioGRID) [PMID 33961781]; C3orf18 (BioGRID) [PMID 33961781]; CACNG5 (IntAct/BioGRID) [PMID 28514442, 33961781]; CAD (BioGRID) [PMID 35831314]; CBX8 (IntAct/BioGRID) [PMID 21282530]; CCNF (BioGRID) [PMID 36114006]; CD274 (BioGRID) [PMID 36376293]; CD2AP (BioGRID) [PMID 22863883]; CD83 (BioGRID) [PMID 33961781]; CDK11A (IntAct/BioGRID) [PMID 27173435]; CFTR (IntAct) [PMID 36012204]; CHD4 (BioGRID) [PMID 35831314]; COMTD1 (IntAct/BioGRID) [PMID 28514442, 33961781]; COPB2 (BioGRID) [PMID 35831314]; CUL4A (BioGRID) [PMID 32235678]; CYS1 (BioGRID) [PMID 33961781]; DDX23 (BioGRID) [PMID 35831314]; DMAP1 (BioGRID) [PMID 33961781]; DNAJA1 (BioGRID) [PMID 35831314].
SPAG9 interacts with ECT2 (BioGRID) [PMID 31586073]; EFNA4 (BioGRID) [PMID 33961781]; EIF4A2 (IntAct/BioGRID) [PMID 17353931]; EIF4G1 (BioGRID) [PMID 35831314]; EMC9 (BioGRID) [PMID 35271311]; EML4 (BioGRID) [PMID 35831314]; EP300 (BioGRID) [PMID 30110629]; EPHA1 (BioGRID) [PMID 33961781]; EPS15L1 (IntAct/BioGRID) [PMID 27173435]; EXOC4 (IntAct) [PMID 25244576]; EYA1 (IntAct/BioGRID) [PMID 27880917]; FAM163A (BioGRID) [PMID 33961781]; FAM163B (BioGRID) [PMID 33961781]; FAM174A (IntAct/BioGRID) [PMID 28514442, 33961781]; FAM219B (IntAct/BioGRID) [PMID 26186194, 28514442, 33961781]; FLII (BioGRID) [PMID 35831314]; FNBP1 (BioGRID) [PMID 35831314]; GAPVD1 (IntAct/BioGRID) [PMID 27173435, 35831314]; GATA3 (IntAct) [PMID 26028330]; GCSAML (BioGRID) [PMID 33961781]; GOLGA3 (BioGRID) [PMID 35831314]; GOLGA4 (BioGRID) [PMID 35831314]; GTF3C2 (IntAct/BioGRID) [PMID 27173435]; GTF3C4 (IntAct/BioGRID) [PMID 27173435]; H3-3A (BioGRID) [PMID 35831314].
SPAG9 interacts with H3-3B (BioGRID) [PMID 35831314]; HDAC1 (BioGRID) [PMID 35831314]; HDAC2 (BioGRID) [PMID 35831314]; HNRNPA1 (BioGRID) [PMID 35831314]; HNRNPF (BioGRID) [PMID 35831314]; HNRNPU (BioGRID) [PMID 35831314]; HSF1 (IntAct/BioGRID) [PMID 27173435]; HSPA4 (BioGRID) [PMID 35831314]; HSPA5 (BioGRID) [PMID 35831314]; HSPA8 (BioGRID) [PMID 35831314]; HSPH1 (BioGRID) [PMID 35831314]; HUWE1 (BioGRID) [PMID 22863883]; IFITM3 (BioGRID) [PMID 34709727]; IQGAP1 (BioGRID) [PMID 35831314]; IRAK1 (IntAct/BioGRID) [PMID 32707033]; IVNS1ABP (IntAct/BioGRID) [PMID 27173435]; KIAA1191 (BioGRID) [PMID 33961781]; KIF16B (IntAct/BioGRID) [PMID 28514442]; KIF20A (BioGRID) [PMID 31586073]; KIF23 (BioGRID) [PMID 31586073]; KIF5B (BioGRID) [PMID 35831314]; KLHL40 (IntAct/BioGRID) [PMID 28514442]; KPNA2 (BioGRID) [PMID 35831314]; LAMP2 (BioGRID) [PMID 34079125]; LAMTOR1 (BioGRID) [PMID 34079125].
SPAG9 interacts with LARP7 (BioGRID) [PMID 22863883]; LRPPRC (BioGRID) [PMID 35831314]; LRRFIP1 (BioGRID) [PMID 35831314]; MAP1LC3B (IntAct/BioGRID) [PMID 21900206]; MAP2K2 (IntAct/BioGRID) [PMID 32707033]; MAP2K3 (BioGRID) [PMID 20173330]; MAP2K4 (BioGRID) [PMID 12391307]; MAP3K3 (BioGRID) [PMID 12391307]; MAP4K1 (IntAct/BioGRID) [PMID 32707033]; MAPK1 (BioGRID) [PMID 33961781]; MAPK14 (BioGRID) [PMID 12391307]; MAPK8 (BioGRID) [PMID 12391307]; MAPK8IP1 (IntAct) [PMID 15987681]; MAPK8IP3 (IntAct/BioGRID) [PMID 28514442, 33961781]; MAX (BioGRID) [PMID 12391307]; MCM2 (IntAct/BioGRID) [PMID 27173435]; MCM4 (IntAct/BioGRID) [PMID 27173435]; MCM6 (IntAct/BioGRID) [PMID 27173435]; MCM7 (IntAct/BioGRID) [PMID 27173435]; MED4 (IntAct/BioGRID) [PMID 25281560]; MED9 (IntAct/BioGRID) [PMID 28514442]; METTL14 (BioGRID) [PMID 36597993]; MND1 (IntAct/BioGRID) [PMID 28514442, 33961781]; MREG (IntAct/BioGRID) [PMID 26186194, 28514442, 33961781]; MTA2 (BioGRID) [PMID 22863883, 35831314].
SPAG9 interacts with MYC (BioGRID) [PMID 35013218]; MYH10 (BioGRID) [PMID 35831314]; MYH9 (BioGRID) [PMID 35831314]; NAA40 (BioGRID) [PMID 33916271]; NASP (BioGRID) [PMID 35831314]; NCAPD2 (BioGRID) [PMID 35831314]; NCAPG (BioGRID) [PMID 35831314]; NCAPH (BioGRID) [PMID 35271311, 35831314]; NCBP1 (BioGRID) [PMID 35831314]; NDRG1 (BioGRID) [PMID 22939629]; NDUFB5 (BioGRID) [PMID 33961781]; NEDD9 (IntAct) [PMID 20360068]; NEK7 (IntAct/BioGRID) [PMID 32707033]; NENF (BioGRID) [PMID 22939629]; NFKB1 (BIND/IntAct/DIP/BioGRID) [PMID 14743216, 25609649, 27609421, 35140242, 35831314]; NFKB2 (BioGRID) [PMID 35831314]; NFKBIA (BioGRID) [PMID 35831314]; NOLC1 (BioGRID) [PMID 22863883]; NONO (BioGRID) [PMID 31815296]; NTRK1 (BioGRID) [PMID 25921289]; NUP107 (BioGRID) [PMID 35831314]; PDCD2L (BioGRID) [PMID 33961781]; PDZD8 (BioGRID) [PMID 35271311]; PINK1 (BioGRID) [PMID 31300519]; PIP4P1 (BioGRID) [PMID 33961781].
SPAG9 interacts with PLCH1 (BioGRID) [PMID 35831314]; PLEKHA4 (BioGRID) [PMID 31091453]; PLK1 (IntAct/BioGRID) [PMID 19596235, 25659891, 26291670, 27173435, 28514442, 32707033 and 1 more]; PML (BioGRID) [PMID 34795231]; PNRC2 (IntAct/BioGRID) [PMID 21900206]; PODXL (IntAct/BioGRID) [PMID 28514442, 33961781]; PPEF2 (IntAct/BioGRID) [PMID 27880917]; PPM1D (IntAct/BioGRID) [PMID 27880917]; PPM1K (IntAct/BioGRID) [PMID 27880917]; PPP2R1A (BioGRID) [PMID 35831314]; PPP2R2A (BioGRID) [PMID 35831314]; PPP4R2 (IntAct/BioGRID) [PMID 27173435]; PPP4R3A (IntAct/BioGRID) [PMID 27173435]; PRKACG (IntAct/BioGRID) [PMID 32707033]; PRKAR2A (BioGRID) [PMID 35831314]; PRKCI (BioGRID) [PMID 35831314]; PRKN (BioGRID) [PMID 35256949]; PRMT5 (BioGRID) [PMID 35831314]; PRPF4 (BioGRID) [PMID 35831314]; PSKH2 (IntAct/BioGRID) [PMID 32707033]; PSMA1 (BioGRID) [PMID 35831314]; PSMB7 (BioGRID) [PMID 35831314]; PSMC1 (BioGRID) [PMID 35831314]; PSMC2 (BioGRID) [PMID 35831314]; PSMC3 (BioGRID) [PMID 35831314].
SPAG9 interacts with PSMC5 (BioGRID) [PMID 35831314]; PSMC6 (BioGRID) [PMID 35831314]; PSMD1 (BioGRID) [PMID 35831314]; PSMD2 (BioGRID) [PMID 35831314]; PSMD3 (BioGRID) [PMID 35831314]; PSMD6 (BioGRID) [PMID 35831314]; PTP4A2 (BioGRID) [PMID 28675297]; PURB (BioGRID) [PMID 35831314]; QPRT (BioGRID) [PMID 33961781]; RAB10 (IntAct) [PMID 32017888]; RAB8A (IntAct) [PMID 29125462, 32017888]; RAB9A (BioGRID) [PMID 34079125]; RABEP2 (BioGRID) [PMID 22863883]; RBBP4 (BioGRID) [PMID 35831314]; RBBP7 (BioGRID) [PMID 35831314]; RCCD1 (IntAct/BioGRID) [PMID 24981860, 28514442, 33961781]; RCOR1 (BioGRID) [PMID 35831314]; REL (BioGRID) [PMID 35831314]; RELA (BioGRID) [PMID 35831314]; RELCH (IntAct/BioGRID) [PMID 27173435]; RFC4 (BioGRID) [PMID 35831314]; RHOT2 (BioGRID) [PMID 32877691]; RNF123 (BioGRID) [PMID 29676528]; RNH1 (BioGRID) [PMID 35831314]; RO60 (BioGRID) [PMID 35831314].
SPAG9 interacts with RPS14 (BioGRID) [PMID 35831314]; RRM2 (IntAct/BioGRID) [PMID 28514442]; RRM2B (IntAct/BioGRID) [PMID 28514442]; RUVBL1 (BioGRID) [PMID 35831314]; RUVBL2 (BioGRID) [PMID 35831314]; SART1 (BioGRID) [PMID 35831314]; SBNO1 (IntAct/BioGRID) [PMID 27173435]; SCARB2 (IntAct/BioGRID) [PMID 28514442, 33961781]; SGTA (BioGRID) [PMID 33961781]; SIRT7 (BioGRID) [PMID 22586326]; SLC1A1 (BioGRID) [PMID 33961781]; SLC30A4 (IntAct/BioGRID) [PMID 28514442, 33961781]; SMARCC1 (BioGRID) [PMID 35831314]; SMC1A (IntAct/BioGRID) [PMID 27173435]; SMC2 (BioGRID) [PMID 35831314]; SMC3 (IntAct/BioGRID) [PMID 27173435]; SMC4 (BioGRID) [PMID 35831314]; SMCO1 (IntAct/BioGRID) [PMID 28514442, 33961781]; SOX4 (IntAct/BioGRID) [PMID 27173435]; SPN (IntAct/BioGRID) [PMID 28514442, 33961781]; STIP1 (BioGRID) [PMID 33239621]; STYK1 (BioGRID) [PMID 33961781]; SWSAP1 (IntAct) [PMID 31665741]; SYNGR1 (BioGRID) [PMID 33961781]; SYNGR2 (BioGRID) [PMID 33961781].
SPAG9 interacts with SYNPR (BioGRID) [PMID 33961781]; SYP (IntAct/BioGRID) [PMID 28514442, 33961781]; TAF6 (BioGRID) [PMID 35831314]; TGM2 (BioGRID) [PMID 35831314]; TIPARP (BioGRID) [PMID 35439318]; TMEM184A (BioGRID) [PMID 33961781]; TMEM184B (BioGRID) [PMID 33961781]; TMEM44 (IntAct/BioGRID) [PMID 28514442, 33961781]; TNIP2 (BioGRID) [PMID 27609421]; TP53 (BioGRID) [PMID 32807901]; TP53BP1 (BioGRID) [PMID 22990118]; TPM1 (IntAct/BioGRID) [PMID 28514442, 33961781]; TPM3 (IntAct/BioGRID) [PMID 28514442, 33961781, 35831314]; TPST2 (BioGRID) [PMID 33961781]; TPTE (IntAct/BioGRID) [PMID 27880917]; TRIM25 (BioGRID) [PMID 29117863]; TRIM67 (BioGRID) [PMID 36215168]; TSPAN15 (BioGRID) [PMID 33961781]; TXNDC9 (BioGRID) [PMID 22863883]; U2AF2 (BioGRID) [PMID 35831314]; UBA2 (BioGRID) [PMID 35831314]; UBE2M (BioGRID) [PMID 28581483]; USP15 (IntAct/BioGRID) [PMID 27173435, 35831314]; USP47 (BioGRID) [PMID 35831314]; VASN (IntAct/BioGRID) [PMID 28514442].
SPAG9 interacts with VCP (BioGRID) [PMID 29540532, 35831314]; VIRMA (BioGRID) [PMID 29507755]; VPS35 (BioGRID) [PMID 33961781]; VSIG4 (BioGRID) [PMID 33961781]; VTA1 (BioGRID) [PMID 35831314]; WDHD1 (BioGRID) [PMID 35831314]; WDR5 (BioGRID) [PMID 35831314]; WEE1 (IntAct/BioGRID) [PMID 27173435]; YTHDC1 (BioGRID) [PMID 34048709]; YWHAQ (BioGRID) [PMID 35831314]; ZBED1 (IntAct/BioGRID) [PMID 28514442, 33961781]; ZFPL1 (IntAct/BioGRID) [PMID 28514442]; ZNF24 (BioGRID) [PMID 35831314]; ZRANB1 (BioGRID) [PMID 35944360].
SPAG9 is in a complex with CHUK (CORUM) [PMID 14743216]; COPB2 (CORUM) [PMID 14743216]; IKBKG (CORUM) [PMID 14743216]; NFKB1 (CORUM) [PMID 14743216]; NFKB2 (CORUM) [PMID 14743216]; NFKBIA (CORUM) [PMID 14743216]; NFKBIE (CORUM) [PMID 14743216]; REL (CORUM) [PMID 14743216]; RELA (CORUM) [PMID 14743216]; TNIP1 (CORUM) [PMID 14743216]; TNIP2 (CORUM) [PMID 14743216].